# ventral neurectoderm medial zone

Organism: Drosophila melanogaster
Source: FlyBase phenotype annotations (phenotypic class, or the anatomical structure affected)

Genes whose perturbation gives this phenotype (1):
- vnd (ventral nervous system defective): vnd<D38> PMID:9832512
